Gene list: TG(22:0/24:1(15Z)/20:2n6)
Species: Homo sapiens
Database: Harmonizome dataset HMDB Metabolites of Enzymes
Link: http://www.hmdb.ca/metabolites/HMDB46618
Set type: metabolite
Association: protein-metabolite associations by manual literature curation
Measurement: association by literature curation

Genes (34):
P4HB, PNPLA3, LPL, MGLL, APOA1, CES1, PNPLA4, CETP, APOB, CD36, APOC3, CPT2, PNLIP, LIPE, LIPA, PNLIPRP2, CEL, LIPC, LIPF, APOE, APOA5, APOA4, SLC27A1, CPT1B, MOGAT3,
LIPG, DGAT2, MOGAT1, CPT1A, DGAT1, MTTP, PNLIPRP1, PLB1, MOGAT2
